# melanosome transport

Organism: Homo sapiens
Source: Harmonizome dataset GO Biological Process Annotations 2015
Set type: biological process

The directed movement of melanosomes into, out of or within a cell, or between cells, by means of some agent such as a transporter or pore. (Gene Ontology, GO_0032402)

Genes (23):
ARL6, ASIP, BBS2, BBS4, BBS5, BBS7, BLOC1S3, BLOC1S5, BLOC1S6, DCTN1, DCTN2, GPR143, MAP2K1, MKKS, MREG, MYO5A, RAB11A, RAB11B, RAB17, RAB1A, RAB25, RAB27A, RAB27B

Link: http://amigo.geneontology.org/amigo/term/GO:0032402
